mesothelium
Homo sapiens, Harmonizome dataset GeneRIF Biological Term Annotations

The layer of flat cells, derived from the mesoderm, that line the coelom or body cavity of the embryo. In the adult, it forms the simple squamous epithelium that covers all true serous membranes (peritoneum, pericardium, pleura). (BRENDA Tissue and Enzyme Source Ontology, BTO_0002422)

Set type: biological term
Association: gene-biological term associations from literature-supported statements describing functions of genes
Measurement: association by literature curation

Genes (13):
- PPARA (peroxisome proliferator activated receptor alpha)
- FASLG (Fas ligand)
- ITGB1 (integrin subunit beta 1)
- ITGAV (integrin subunit alpha V)
- MCAM (melanoma cell adhesion molecule)
- CA9 (carbonic anhydrase 9)
- SLC2A1 (solute carrier family 2 member 1)
- VTN (vitronectin)
- FOS (Fos proto-oncogene, AP-1 transcription factor subunit)
- LTB4R2 (leukotriene B4 receptor 2)
- ITGA2 (integrin subunit alpha 2)
- VEGFA (vascular endothelial growth factor A)
- ITGA3 (integrin subunit alpha 3)
